Disease: congenital disorder of glycosylation Ih
Species: Saccharomyces cerevisiae S288C
Database: Alliance of Genome Resources disease annotations
Description: A congenital disorder of glycosylation I that is characterized by gastrointestinal symptoms (diarrhea, vomiting, feeding problems with failure to thrive, protein-losing enteropathy), edema and ascites (including hydrops fetalis), hepatomegaly, renal tubulopathy, coagulation anomalies due to thrombocytopenia, brain involvement (psychomotor delay, seizures, ataxia), facial dysmorphism (low-set ears and retrognathia), pes equinovarus, and muscular hypotonia and has material basis in heterozygous mutation in the gene encoding dolichyl-P-glucose:Glc-1-Man-9-GlcNAc-2-PP-dolichyl-alpha-3-glucosyltransferase on chromosome 11q14.
Identifier: DOID:0080560
Synonyms: ALG8-CDG; ALG8 CONGENITAL DISORDER OF GLYCOSYLATION; CDG1H; CDG IH; CDGIH; congenital disorder of glycosylation 1h
Parent terms: is a congenital disorder of glycosylation type I; is a autosomal recessive disease
Evidence codes: IEA electronic annotation

Associated genes (1):
- ALG8 (dolichyl-P-Glc:Glc1Man(9)GlcNAc(2)-PP-dolichol alpha-1,3-glucosyltransferase): implicated via orthology, IEA based on ALG8 (Hsa)
